Parietal foramina
Homo sapiens, Human Phenotype Ontology gene annotations

The presence of symmetrical and circular openings (foramina) in the parietal bone ranging in size from a few millimeters to several centimeters wide.

Identifier: HP:0002697
Synonyms: Persistent foramina of the parietal bones; Symmetrical, oval defects in the parietal bone; Symmetrical, oval parietal bone defects
Parent terms: is a Abnormal parietal bone morphology

Genes with this phenotype in their diseases (14):
- RNU12 (RNA, U12 small nuclear): craniosynostosis-anal anomalies-porokeratosis syndrome (OMIM:603116, 5/5); Craniosynostosis-anal anomalies-porokeratosis syndrome (ORPHA:85199, very frequent)
- CREBBP (CREB binding lysine acetyltransferase): Rubinstein-Taybi syndrome due to CREBBP mutations (OMIM:180849)
- MSX2 (msh homeobox 2): Enlarged parietal foramina (ORPHA:60015, very frequent); parietal foramina with cleidocranial dysplasia (OMIM:168550, 20/20); parietal foramina 1 (OMIM:168500, 19/20)
- ZIC1 (Zic family zinc finger 1): craniosynostosis 6 (OMIM:616602, 1/9)
- EXT2 (exostosin glycosyltransferase 2): Potocki-Shaffer syndrome (ORPHA:52022, frequent)
- FGFR3 (fibroblast growth factor receptor 3): Saethre-Chotzen syndrome (ORPHA:794, occasional)
- RPS19 (ribosomal protein S19): Diamond-Blackfan anemia 1 (OMIM:105650)
- FGFR2 (fibroblast growth factor receptor 2): Saethre-Chotzen syndrome (ORPHA:794, occasional); Saethre-Chotzen syndrome (OMIM:101400)
- PPM1D (protein phosphatase, Mg2+/Mn2+ dependent 1D): intellectual developmental disorder with gastrointestinal difficulties and high pain threshold (OMIM:617450, 1/14)
- PHF21A (PHD finger protein 21A): Potocki-Shaffer syndrome (ORPHA:52022, frequent)
- ZSWIM6 (zinc finger SWIM-type containing 6): acromelic frontonasal dysostosis (OMIM:603671, 4/8)
- TWIST1 (twist family bHLH transcription factor 1): Saethre-Chotzen syndrome (ORPHA:794, occasional); Saethre-Chotzen syndrome (OMIM:101400)
- EP300 (EP300 lysine acetyltransferase): Rubinstein-Taybi syndrome due to CREBBP mutations (OMIM:180849)
- ALX4 (ALX homeobox 4): Enlarged parietal foramina (ORPHA:60015, very frequent); frontonasal dysplasia with alopecia and genital anomaly (OMIM:613451, 1/2); parietal foramina 2 (OMIM:609597, 6/6); 1 more
